centriole elongation (GO:0061511)
Homo sapiens, miEAA, GO Annotations indirect mature

microRNAs (15):
hsa-miR-1236-3p, hsa-miR-15a-5p, hsa-miR-16-5p, hsa-miR-193b-3p, hsa-miR-197-3p, hsa-miR-3160-5p, hsa-miR-335-5p, hsa-miR-412-3p, hsa-miR-4753-3p, hsa-miR-4768-5p, hsa-miR-6515-3p, hsa-miR-6754-3p, hsa-miR-6809-3p, hsa-miR-6833-3p, hsa-miR-6837-3p
